Pathway: Fatty Acids bound to GPR40 (FFAR1) regulate insulin secretion
Species: Rattus norvegicus
Database: Reactome, Enrichment Map gene sets
Identifier: 10185463
Note: members projected from human orthologs

Genes (8):
Gna11, Gna14, Gna15, Plcb3, Ffar1, Plcb2, Plcb1, Gnaq
